ZBTB49 (zinc finger and BTB domain containing 49)
Homo sapiens, TFLink, small- and large-scale evidence

Targets (8):
GALM PNKP SNUPN TBL1X RDH12 PSMD9 LGALS2 TUBA1B
